Organism: Macaca mulatta
Source: Gene Ontology annotations
Aspect: biological process
Evidence codes: IEA electronic annotation; ISS sequence or structural similarity

Genes annotated directly (1):
- GAS6 (growth arrest specific 6): involved in, IEA; ISS

Genes annotated directly: involved in, IEA (4):
HSD3B7, CXCL13, CH25H, CYP7B1

GO term: B cell chemotaxis
The directed movement of a B cell guided by a specific chemical concentration gradient. Movement may be towards a higher concentration (positive chemotaxis) or towards a lower concentration (negative chemotaxis).
Identifier: GO:0035754
Parent terms: is a lymphocyte chemotaxis
Child terms with annotated genes: B cell chemotaxis across high endothelial venule (1)
